# abnormal tail bud morphology

Organism: Mus musculus (genes given as human orthologs)
Source: Harmonizome dataset MPO Gene-Phenotype Associations
Set type: phenotype
Association: gene-phenotype associations from phenotyping studies of knockout mice
Measurement: association by various assays depending on phenotype

anomalous formation of the primordial region of the embryo that arises to form the tail of the adult; appears approximately ten days following conception as a short stump, and then initiates elongation and thinning in normal development (Mammalian Phenotype Ontology, MP_0002861)

Genes (17):
- AXIN1 (axin 1)
- BRCA1 (BRCA1 DNA repair associated)
- BRWD3 (bromodomain and WD repeat domain containing 3)
- CSNK2A1 (casein kinase 2 alpha 1)
- DACT1 (dishevelled binding antagonist of beta catenin 1)
- FN1 (fibronectin 1)
- LRP6 (LDL receptor related protein 6)
- MSGN1 (mesogenin 1)
- MTHFD1 (methylenetetrahydrofolate dehydrogenase, cyclohydrolase and formyltetrahydrofolate synthetase 1)
- NR6A1 (nuclear receptor subfamily 6 group A member 1)
- PALB2 (partner and localizer of BRCA2)
- ROR2 (ROR family WNT receptor 2)
- TBX6 (T-box transcription factor 6)
- TBXT (T-box transcription factor T)
- TMED2 (transmembrane p24 trafficking protein 2)
- TP63 (tumor protein p63)
- WNT3A (Wnt family member 3A)

Link: http://www.informatics.jax.org/searches/Phat.cgi?id=MP:0002861
